Gene set: Li-7
Species: Homo sapiens
Database: Enrichr library DepMap CRISPR GeneDependency CellLines 2023
Set type: genes whose CRISPR knockout reduces the fitness of a cancer cell line
Resource: https://depmap.org/

Genes (400):
ACSL3 ADAT3 ADSS2 AHCYL1 AIFM1 AKR1B15 ALDOC ALG5 ALG6 ALG8 AP1M1 AQP6 ARF3 ARHGAP1 ARHGEF7 ARPC2 ASF1A ASH2L ASPM ATP13A1 ATP5MG ATXN10 ATXN7L3 B3GALT6 B3GAT3
B3GNT2 BARD1 BCAR1 BET1 BLTP2 BRAP BRAT1 BRK1 BTAF1 C19orf25 C1D C1QTNF4 C3orf38 C9orf78 CA5A CAB39 CABIN1 CACNB3 CAMLG CCDC12 CD276 CDH2 CDK5RAP3 CDS2 CEP350
CERS2 CERT1 CHD8 CHKA CHTOP CNN2 CNOT2 COASY COG2 COG4 COG5 COG6 COG7 COIL CPAMD8 CRK CTC1 CTDNEP1 CTNNA1 CUL2 CYB5B CYFIP1 DCAF15 DHX35 DIAPH3
DICER1 DLST DNLZ DOCK5 DOLPP1 DPM1 DPM2 DPM3 DPY30 DRAP1 DUXA DYNC1LI2 EAF1 EHD1 EHMT2 EIF5B EIPR1 ELMO2 ELOVL1 EMC1 EMC2 EMC4 EMC6 EXOC8 EXT1
EXT2 EXTL3 FAM168A FAM171A2 FAM50A FBXO11 FERMT2 FGFR1 FHIP2A FIBCD1 FNDC3B FOSL1 FOXK1 FOXO3B FRS2 GANAB GART GCSH GET1 GET4 GGNBP2 GJA3 GON4L GOSR1 GOT2
H2AC25 H3-3B HAPLN4 HEATR3 HEATR6 HEMK2 HEXIM1 HIKESHI HNRNPA1 HNRNPAB HS2ST1 HSD17B12 HSF1 HSPA13 HUS1 ICE2 ICMT ID2 IDH3A IGF1R ILK IMPDH2 INTS10 INTS13 INTS14
INTS15 ITGAV ITGB5 JTB JUN KAT7 KATNB1 KCTD10 KDSR KIF18B KIFBP KMT2D KMT5B KRAS KRTAP17-1 KRTAP4-9 KRTAP5-3 LAMTOR1 LENG1 LENG8 LGALS9 LMBR1L LMNA LRRC37A2 LSM12
LUC7L2 MAPK1 MAPK14 MARCHF5 MARCHF6 MARK2 MBNL1 MBTPS2 MCMBP MCTS1 MEAF6 MED10 MED19 MED25 MED7 MESD METTL1 MGAT1 MIMS1 MINDY2 MLX MMGT1 MPRIP MRE11 MRGPRF
MSL1 MTCH2 MTX2 MYADM MZT2A NAA35 NAA38 NACA2 NAMPT NCKAP1 NDE1 NDST1 NFE2L2 NFKBIB NFRKB NKAPD1 NME2 NONO NR2C2AP NSMCE1 NSMCE2 NUP35 NUP58 OR4K1 OR4N2
OR6C6 OR8A1 ORC3 OST4 OTUD5 PAGR1 PAK4 PAN2 PARD3 PARD6B PAXIP1 PCNX3 PCYT2 PDCL PDCL3 PDZD11 PFAS PGM3 PGRMC2 PI4KB PIGH PIGS PIGU PIGV PKN2
PLAGL2 PMM2 POC1A PPARG PRCC PRDM10 PRKCI PRPF39 PSMG1 PTAR1 PTK2 PTMS PTP4A1 PXN RAB10 RAB1A RANBP1 RANBP3 RAPGEF1 RBM18 RBM27 RER1 RGP1 RND1 RPIA
RPP25L RRP36 RSAD1 RSPH9 RTTN SAMD4B SAP130 SCAF1 SCNM1 SEC23IP SEMA4B SEPTIN2 SHOC2 SLC10A7 SLC2A1 SLC35A2 SLC35B2 SLC38A2 SLC39A10 SLC39A9 SLC3A2 SLC4A7 SLC7A5 SLMAP SMPD4
SNRNP48 SOWAHC SPAG5 SPAG9 SPECC1L SPNS1 SPRING1 SPTLC2 SPTSSA SQSTM1 SRD5A3 SREBF1 SREBF2 SRRM2 SSBP3 SSR2 SSR3 STAG2 STEAP3 STN1 STT3A SUCO SUPT3H SUPT7L SUZ12
SYNCRIP TADA1 TAF1D TAF5L TAF6L TAS2R46 TBC1D10B TBC1D28 TEDC1 TEDC2 TEN1 TLCD1 TLE3 TLN1 TM2D1 TM9SF2 TM9SF3 TMEM165 TMEM41B TMSB10 TMX2 TNS3 TOMM70 TOR1AIP2 TOX4
TP53BP2 TRAPPC13 TRAPPC2L TRIM43 TRMT61A TSC22D2 TSPYL5 TSR3 TUBD1 TUBE1 UBA5 UBALD1 UBE2G2 UBE2K UBE2S UCHL5 UFC1 UFL1 UGCG UGP2 UNC50 USE1 UTP14A UXS1 VCL
VEZF1 VEZT VMA21 VPS16 VPS26A VPS29 VPS36 VPS4B VPS52 VPS53 VPS54 WAPL WASF2 WBP4 WDR73 WWTR1 XYLT2 YAP1 YTHDF2 ZC3H13 ZEB1 ZNF730 ZNF91 ZNF98 ZW10
